Organism: Homo sapiens
Source: Enrichr library Elsevier Pathway Collection
Set type: genes taking part in a curated pathway
Resource: http://www.transgene.ru/disease-pathways/

Genes (63):
- MALT1 (MALT1 paracaspase)
- IL17A (interleukin 17A)
- IRF4 (interferon regulatory factor 4)
- JAK1 (Janus kinase 1)
- MAP3K1 (mitogen-activated protein kinase kinase kinase 1)
- PRKCQ (protein kinase C theta)
- TGFBR1 (transforming growth factor beta receptor 1)
- IL18 (interleukin 18)
- FYN (FYN proto-oncogene, Src family tyrosine kinase)
- CD40LG (CD40 ligand)
- TRA (T cell receptor alpha locus)
- GRAP2 (GRB2 related adaptor protein 2)
- IRAK1 (interleukin 1 receptor associated kinase 1)
- MYD88 (MYD88 innate immune signal transduction adaptor)
- MAP3K8 (mitogen-activated protein kinase kinase kinase 8)
- IRAK4 (interleukin 1 receptor associated kinase 4)
- LCK (LCK proto-oncogene, Src family tyrosine kinase)
- CD4 (CD4 molecule)
- IL21 (interleukin 21)
- NFKBIA (NFKB inhibitor alpha)
- CD80 (CD80 molecule)
- IL12RB1 (interleukin 12 receptor subunit beta 1)
- IL6 (interleukin 6)
- PTPRC (protein tyrosine phosphatase receptor type C)
- BCL10 (BCL10 immune signaling adaptor)
- GRB2 (growth factor receptor bound protein 2)
- CD3G (CD3 gamma subunit of T-cell receptor complex)
- IL23R (interleukin 23 receptor)
- IL12RB2 (interleukin 12 receptor subunit beta 2)
- STAT3 (signal transducer and activator of transcription 3)
- JAK2 (Janus kinase 2)
- TRAF6 (TNF receptor associated factor 6)
- ICOS (inducible T cell costimulator)
- ZAP70 (zeta chain of T cell receptor associated protein kinase 70)
- IL22 (interleukin 22)
- PLCG1 (phospholipase C gamma 1)
- IL21R (interleukin 21 receptor)
- LAT (linker for activation of T cells)
- RORC (RAR related orphan receptor C)
- PDPK1 (3-phosphoinositide dependent protein kinase 1)
- CD3E (CD3 epsilon subunit of T-cell receptor complex)
- JAK3 (Janus kinase 3)
- CD86 (CD86 molecule)
- CARD11 (caspase recruitment domain family member 11)
- MAP3K14 (mitogen-activated protein kinase kinase kinase 14)
- IL17F (interleukin 17F)
- CD247 (CD247 molecule)
- IL1RAP (interleukin 1 receptor accessory protein)
- AKT1 (AKT serine/threonine kinase 1)
- SMAD3 (SMAD family member 3)
- TRB (T cell receptor beta locus)
- CD28 (CD28 molecule)
- IL1B (interleukin 1 beta)
- CD3D (CD3 delta subunit of T-cell receptor complex)
- MAP3K7 (mitogen-activated protein kinase kinase kinase 7)
- IL23A (interleukin 23 subunit alpha)
- FCER1G (Fc epsilon receptor Ig)
- IL1R1 (interleukin 1 receptor type 1)
- IL2RG (interleukin 2 receptor subunit gamma)
- TGFB1 (transforming growth factor beta 1)
- IL6ST (interleukin 6 cytokine family signal transducer)
- IL6R (interleukin 6 receptor)
- TYK2 (tyrosine kinase 2)

Gene list: Th17-Cell Differentiation
